# GTPBP1

Organism: Homo sapiens
Source: miEAA, miRTarBase mature

microRNAs (27):
hsa-miR-100-5p, hsa-miR-103a-3p, hsa-miR-1343-5p, hsa-miR-16-5p, hsa-miR-1976, hsa-miR-3130-3p, hsa-miR-3150a-3p, hsa-miR-3175, hsa-miR-331-3p, hsa-miR-3976, hsa-miR-423-5p, hsa-miR-4524a-3p, hsa-miR-483-3p, hsa-miR-484, hsa-miR-491-5p, hsa-miR-5004-5p, hsa-miR-6758-5p, hsa-miR-6763-5p, hsa-miR-6801-5p, hsa-miR-6825-5p, hsa-miR-6856-5p, hsa-miR-7106-5p, hsa-miR-7154-3p, hsa-miR-767-5p, hsa-miR-8485,
hsa-miR-92a-2-5p, hsa-miR-939-5p
